negative regulation of monocyte differentiation
Canis lupus familiaris, Gene Ontology annotations

Any process that stops, prevents, or reduces the frequency, rate or extent of monocyte differentiation.

Identifier: GO:0045656
Synonyms: down regulation of monocyte differentiation; down-regulation of monocyte differentiation; downregulation of monocyte differentiation
Parent terms: is a negative regulation of myeloid leukocyte differentiation; is a regulation of monocyte differentiation
Regulates: negatively regulates monocyte differentiation
Aspect: biological process
Evidence codes: IEA electronic annotation; ISS sequence or structural similarity

Genes annotated directly (3):
- CDK6 (cyclin dependent kinase 6): involved in, IEA
- HOXA7 (homeobox A7): involved in, IEA
- MYC (MYC proto-oncogene, bHLH transcription factor): involved in, ISS
